Set: Autoimmune disease NEC
Species: Homo sapiens
Database: Enrichr library PheWeb 2019
Set type: genes mapped to variants associated with a trait
Resource: http://pheweb.sph.umich.edu/

Genes (10):
ADAMTS5, CDC42BPB, CLASP1, DSCAM, FGF9, FGGY, MACROD2, NSUN3, RNLS, TRAF3
